Compound: ICX5600141
Species: Homo sapiens
Database: Probes & Drugs

Targets (9):
- GRIA1 (glutamate ionotropic receptor AMPA type subunit 1): biochemical pActivity 7.52
- GRIA2 (glutamate ionotropic receptor AMPA type subunit 2): biochemical pActivity 7.52
- GRIA3 (glutamate ionotropic receptor AMPA type subunit 3): biochemical pActivity 7.52
- GRIA4 (glutamate ionotropic receptor AMPA type subunit 4): biochemical pActivity 7.52
- GRIK1 (glutamate ionotropic receptor kainate type subunit 1): biochemical pActivity 4.39
- GRIK2 (glutamate ionotropic receptor kainate type subunit 2): biochemical pActivity 4.39
- GRIK3 (glutamate ionotropic receptor kainate type subunit 3): biochemical pActivity 6.48
- GRIK4 (glutamate ionotropic receptor kainate type subunit 4): biochemical pActivity 4.39
- GRIK5 (glutamate ionotropic receptor kainate type subunit 5): biochemical pActivity 4.39
